Organism: Mus musculus
Source: MSigDB 2026.2.Mm, GO biological process

Members (44):
- Sirpa (signal-regulatory protein alpha)
- C1rb (complement component 1, r subcomponent B)
- C4bp (complement component 4 binding protein)
- Jmjd6 (jumonji domain containing 6)
- Cd36 (CD36 molecule)
- Colec12 (collectin sub-family member 12)
- C1ra (complement component 1, r subcomponent A)
- Masp2 (MBL associated serine protease 2)
- C1s2 (complement component 1, s subcomponent 2)
- Ptx3 (pentraxin related gene)
- Mfge8 (milk fat globule EGF and factor V/VIII domain containing)
- Cfp (complement factor properdin)
- Mbl2 (mannose-binding lectin (protein C) 2)
- C3 (complement component 3)
- Megf10 (multiple EGF-like-domains 10)
- Colec10 (collectin sub-family member 10)
- Zp3r (zona pellucida 3 receptor)
- Masp1 (MBL associated serine protease 1)
- Adgrb1 (adhesion G protein-coupled receptor B1)
- Cd209b (CD209b antigen)
- Trem2 (triggering receptor expressed on myeloid cells 2)
- Lbp (lipopolysaccharide binding protein)
- Fcgr3 (Fc receptor, IgG, low affinity III)
- Tulp1 (TUB like protein 1)
- Fcnb (ficolin B)
- Ighg2c (immunoglobulin heavy constant gamma 2C)
- Ighg2b (immunoglobulin heavy constant gamma 2B)
- Myo18a (myosin XVIIIA)
- Cd47 (CD47 antigen (Rh-related antigen, integrin-associated signal transducer))
- Pear1 (platelet endothelial aggregation receptor 1)
- C1s1 (complement component 1, s subcomponent 1)
- Scarb1 (scavenger receptor class B, member 1)
- Fcgr1 (Fc receptor, IgG, high affinity I)
- Pla2g5 (phospholipase A2, group V)
- C2 (complement C2)
- Spon2 (spondin 2, extracellular matrix protein)
- Ighg3 (Immunoglobulin heavy constant gamma 3)
- Gzmk (granzyme K)
- Tub (TUB bipartite transcription factor)
- Ighg1 (immunoglobulin heavy constant gamma 1 (G1m marker))
- Colec11 (collectin sub-family member 11)
- Sftpd (surfactant associated protein D)
- Clec7a (C-type lectin domain family 7, member a)
- Cfh (complement component factor h)

Set: GOBP_PHAGOCYTOSIS_RECOGNITION
phagocytosis, recognition
Exact source: GO:0006910
